# establishment of planar polarity involved in nephron morphogenesis (GO:0072046)

Organism: Mus musculus
Source: miEAA, GO Annotations indirect mature

microRNAs (3):
mmu-miR-7b-5p, mmu-miR-17-5p, mmu-miR-146a-3p
